regulation of carbon utilization
Aspergillus nidulans FGSC A4, Gene Ontology annotations

Any process that modulates the frequency, rate, or extent of carbon utilization.

Identifier: GO:0043609
Parent terms: is a regulation of response to nutrient levels
Regulates: regulates carbon utilization
Aspect: biological process
Evidence codes: IEA electronic annotation; IMP mutant phenotype

Genes annotated directly (3):
- ANIA_00388 (uncharacterized protein): acts upstream of or within, IMP PMID:26580075
- ANIA_10550 (Zn(II)2Cys6 transcription factor): acts upstream of or within, IMP PMID:26580075
- creA (transcription factor creA): involved in, IEA | acts upstream of or within, IMP PMID:12920487; IMP PMID:15158274
